# gga-miR-146b-3p

Organism: Gallus gallus
Source: miRDB v6.0
Method: targets predicted by MirTarget, scored from 50 to 100; a score above 80 is most likely real

Predicted targets, score 80 to 90 (18):
B3GALNT1, CCDC42, COL24A1, CPT1A, CRK, CTNND2, DNAJC3, FBXL18, H1-0, JAKMIP2, NAA15, NUDT7, PTP4A1, RPUSD1, SCLY, SFT2D2, UBFD1, YTHDF2

Predicted targets, score 90 to 100 (3):
ASXL2 POMK SLC24A3

Transcript models since retired from RefSeq, score 80 or more (16):
XM_015273193, XM_015274464, XM_015282263, XM_015284506, XM_015285099, XM_015286795, XM_015290213, XM_015291343, XM_015291344, XM_015291345, XM_015291347, XM_015291348, XM_015291775, XM_015294047, XM_015299233, XM_425857
